rno-miR-301a-3p
Rattus norvegicus, miRDB v6.0

Method: targets predicted by MirTarget, scored from 50 to 100; a score above 80 is most likely real

Predicted targets, score 80 to 90 (81):
- Vps29 (VPS29 retromer complex component)
- Daam1 (dishevelled associated activator of morphogenesis 1)
- Pcsk5 (proprotein convertase subtilisin/kexin type 5)
- Blcap (BLCAP, apoptosis inducing factor)
- Stx6 (syntaxin 6)
- Slc44a1 (solute carrier family 44 member 1)
- Iscu (iron-sulfur cluster assembly enzyme)
- Kcna4 (potassium voltage-gated channel subfamily A member 4)
- Irf1 (interferon regulatory factor 1)
- Plaa (phospholipase A2, activating protein)
- Mon2 (MON2 regulator of endosome-to-Golgi trafficking)
- Smoc2 (SPARC related modular calcium binding 2)
- Rasd1 (ras related dexamethasone induced 1)
- Pxk (PX domain containing serine/threonine kinase like)
- Dync1li2 (dynein, cytoplasmic 1 light intermediate chain 2)
- Memo1 (mediator of cell motility 1)
- Mdfic (MyoD family inhibitor domain containing)
- Lrp4 (LDL receptor related protein 4)
- Clcn3 (Cl-/H+ antiporter 3)
- Psd (pleckstrin and Sec7 domain containing)
- Sphk2 (sphingosine kinase 2)
- Mmgt1 (membrane magnesium transporter 1)
- Mtmr10 (myotubularin related protein 10)
- Tmem196 (transmembrane protein 196)
- Itpr1 (inositol 1,4,5-trisphosphate receptor, type 1)
- Slc24a2 (solute carrier family 24 member 2)
- Sall3 (spalt-like transcription factor 3)
- Ddx6 (DEAD-box helicase 6)
- Tes (testin LIM domain protein)
- Gon4l (gon-4 like)
- Prkaa1 (protein kinase AMP-activated catalytic subunit alpha 1)
- Psap (prosaposin)
- Ythdf2 (YTH N6-methyladenosine RNA binding protein F2)
- Dll1 (delta like canonical Notch ligand 1)
- Arhgap1 (Rho GTPase activating protein 1)
- Lurap1 (leucine rich adaptor protein 1)
- Bmpr2 (bone morphogenetic protein receptor type 2)
- Tbl1xr1 (TBL1X/Y related 1)
- Ankib1 (ankyrin repeat and IBR domain containing 1)
- Stimate (STIM activating enhancer)
- Tbc1d8 (TBC1 domain family, member 8)
- Wdr20 (WD repeat domain 20)
- Grb10 (growth factor receptor bound protein 10)
- Btg1 (BTG anti-proliferation factor 1)
- Kcnk15 (potassium two pore domain channel subfamily K member 15)
- Btbd7 (BTB domain containing 7)
- Setd7 (SET domain containing 7, histone lysine methyltransferase)
- Abcc5 (ATP binding cassette subfamily C member 5)
- Chmp3 (charged multivesicular body protein 3)
- Tnrc6a (trinucleotide repeat containing adaptor 6A)
- Armc6 (armadillo repeat containing 6)
- Jade1 (jade family PHD finger 1)
- Pgm2l1 (phosphoglucomutase 2-like 1)
- Mfsd6 (major facilitator superfamily domain containing 6)
- Tdp2 (tyrosyl-DNA phosphodiesterase 2)
- Ccdc126 (coiled-coil domain containing 126)
- Ldlrad4 (low density lipoprotein receptor class A domain containing 4)
- Slc19a2 (solute carrier family 19 member 2)
- Wdfy3 (WD repeat and FYVE domain containing 3)
- Cd69 (Cd69 molecule)
- Lrrtm2 (leucine rich repeat transmembrane neuronal 2)
- Stim2 (stromal interaction molecule 2)
- Filip1 (filamin A interacting protein 1)
- Nek9 (NIMA-related kinase 9)
- Pparg (peroxisome proliferator-activated receptor gamma)
- Spart (spartin)
- Rai2 (retinoic acid induced 2)
- Pou3f2 (POU class 3 homeobox 2)
- Hs3st5 (heparan sulfate-glucosamine 3-sulfotransferase 5)
- Gja1 (gap junction protein, alpha 1)
- Socs6 (suppressor of cytokine signaling 6)
- Uba3 (ubiquitin-like modifier activating enzyme 3)
- Atp2b2 (ATPase plasma membrane Ca2+ transporting 2)
- Rnf216 (ring finger protein 216)
- Wnt2b (Wnt family member 2B)
- Miga2 (mitoguardin 2)
- Fermt2 (FERM domain containing kindlin 2)
- Acsl1 (acyl-CoA synthetase long-chain family member 1)
- Ptp4a1 (protein tyrosine phosphatase 4A1)
- Nol4 (nucleolar protein 4)
- Smarcd2 (SWI/SNF related BAF chromatin remodeling complex subunit D2)

Predicted targets, score 90 to 100 (48):
Usp8, Clip1, Mybl1, Map3k12, Rap2c, Tfcp2l1, Snx2, Ldaf1, Eda, Fmr1, Lgalsl, Acsl4, Fibin, Cdk19, Ubl3, Sfmbt1, Prkd3, Ulk2, Pik3cb, Usp32, Slc9a2, Mphosph9, Chst1, Wnk1, Laptm4a,
Kdm2a, Zfyve9, Emx2, Atg16l1, Phaf1, Chd5, Neurog1, Vps37a, Hprt1, Csmd1, Zbtb4, Mid1ip1, Wee1, Gpr137c, Impdh1, Mb21d2, Fbxo48, Dsel, Arhgap12, Kbtbd8, Cpeb1, St18, Enpp5

Transcript models since retired from RefSeq, score 80 or more (1):
- NM_001108304
